Gene list: histone arginine methylation (GO:0034969)
Species: Danio rerio
Database: FishEnrichr library GO Biological Process 2018
Set type: genes annotated to a Gene Ontology biological process

Genes (13):
- prmt2 (protein arginine methyltransferase 2)
- carm1l (coactivator-associated arginine methyltransferase 1, like)
- prmt6 (protein arginine methyltransferase 6)
- prmt3 (protein arginine methyltransferase 3)
- carm1 (coactivator associated arginine methyltransferase 1)
- prmt8b (protein arginine methyltransferase 8b)
- prmt5 (protein arginine methyltransferase 5)
- prdm14 (PR domain containing 14)
- prmt1 (protein arginine methyltransferase 1)
- LOC556054
- prmt7 (protein arginine methyltransferase 7)
- gfi1b (growth factor independent 1B transcriptional repressor)
- prmt9 (protein arginine methyltransferase 9)
